microRNA set: glycerol-3-phosphate dehydrogenase complex (GO:0009331)
Species: Mus musculus
Database: miEAA, GO Annotations indirect mature

microRNAs (2):
- mmu-miR-103-3p
- mmu-miR-124-3p
